adult synaptic neuropil ensheathing glial cell
Drosophila melanogaster, Alliance of Genome Resources curated wild-type expression

Glial cell of the adult central nervous system that elaborates along the outer surface of a synaptic neuropil region (Kremer et al., 2017). These cells vary in morphology as they ensheath and project complex and fine protrusions into the neuropil domains (Kremer et al., 2017).

Identifier: FBbt:00049490
Synonyms: adult EGN; adult neuropile-ensheathing glial cell
Parent terms: is a adult ensheathing glial cell
Child terms with annotated genes: adult inner optic chiasma giant glial cell (20)

Genes expressed here (1):
- rumpel (rumpel): (adult stage, in situ reporter) PMID:28133822

Further genes annotated to more specific terms (20):
- alrm (astrocytic leucine-rich repeat molecule)
- hoe1 (hoepel1)
- nrv2 (nervana 2)
- Ntan1 (N-terminal amidohydrolase 1)
- Rab1 (Rab1)
- Rab10 (Rab10)
- Rab11 (Rab11)
- Rab14 (Rab14)
- Rab18 (Rab18)
- Rab2 (Rab2)
- Rab21 (Rab21)
- Rab3 (Rab3)
- Rab35 (Rab35)
- Rab39 (Rab39)
- Rab4 (Rab4)
- Rab5 (Rab5)
- Rab6 (Rab6)
- Rab7 (Rab7)
- Rab8 (Rab8)
- RabX6 (RabX6)
